Organism: Mus musculus
Source: Mouse Genome Informatics, Mammalian Phenotype annotations of single-gene genotypes

Genes whose perturbation gives this phenotype (1):
- Sh3pxd2a (SH3 and PX domains 2A): Sh3pxd2a<tm1b(EUCOMM)Wtsi>/Sh3pxd2a<tm1b(EUCOMM)Wtsi>

Phenotype: fusion of axis and occipital bones
union of elements of the second cervical vertebra (axis, C2) and the bone at the lower, posterior part of the skull into one structure
Identifier: MP:0013949
Synonyms: axis and occipital bone fusion; dens axis and occipital bone fused
Parent terms: is a abnormal cervical axis morphology
